regulation of striated muscle contraction
Homo sapiens, miEAA, miRPathDB GO Biological process mature

microRNAs (4):
hsa-miR-1-3p, hsa-miR-199a-5p, hsa-miR-133a-3p, hsa-miR-196b-5p
